Organism: Homo sapiens
Source: Harmonizome dataset Pathway Commons Protein-Protein Interactions
Set type: interacting protein
Association: protein-protein associations from low-throughput or high-throughput protein-protein interaction data
Measurement: association by data aggregation

Genes (363):
TRAF2, TTN, PIK3R5, TBK1, JAK2, JAK1, HLA-DPB1, MAPK14, SOS2, FRYL, NFATC2, SRRM2, CBL, GAK, BCL10, ABL2, CBLB, GRIN2D, DCTPP1, VAV1, PLD1, NFE2L2, CAMK2D, UBE2V1, ADAM28,
CACNB4, CDK1, MAPK3, HLA-DRB1, CSNK2B, CSNK2A2, PKN1, ICAM3, RPS6KA2, PRKCB, RAPGEF2, PIK3CD, CDK2, GRAMD1A, MAP3K7, PTPN7, STAT3, RASAL2, CD247, DAB2IP, MALT1, PTPN6, CASP3, PAK4, EPHB1,
IGLC3, GRAP2, SPHK1, WEE1, RASA2, AHRR, NOS3, PRKCD, CSNK1A1, IGKV1-5, MAP4K3, HLA-DRA, HABP4, MARK2, TBXA2R, LYN, TP53, GNAZ, PTK2, HRAS, HLA-A, ACVR1B, PTK2B, GNB5, GRM5,
CSNK1G3, AURKA, MAP3K3, KCNA5, CHRM2, HIPK1, TUBA1B, HLA-DRB4, EPHB2, RIPK1, EGFR, CALM1, CARD11, CD4, HLA-DQA1, NFKB1, CD3D, IGHE, STAT2, AP2M1, CDK12, TRA, MAPK6, PKM, IGLC1,
ATP5F1A, PRKCA, CSNK2A1, GAB1, LIMK1, IKBKB, CD3E, PIK3C2B, FYB1, CRADD, HSP90AA1, HLA-DRB5, EIF2AK4, LCP2, INPPL1, CDK5, FRS2, JUND, TMX1, CAD, MAP3K11, STAT5B, CAMK2B, GRAP, FGFR1,
CD8B, TMEM94, TRB, SIK2, GRIN1, TESK2, GRIN3A, GFPT1, EPHB4, NLK, STAT5A, HLA-DQA2, CISH, NFKBIA, ATAD3B, ERBB3, RIPK2, PDHA1, SACK1A, PIK3C2A, CACNB1, G3BP1, MAP2K2, GRIN2A, FKBP1A,
SLK, STAT4, CRK, MAP4K2, IGF1, IGLC2, DDR1, SOS1, CD3G, SRC, KRAS, PTPN18, GSK3A, YES1, HLA-DQB2, SHC2, SIK3, ACOX3, GRIN2C, CDK7, MSN, TAL1, CSNK1E, AKT1, MAPK8,
STAT6, ANP32A, IGKV4-1, IRS1, PRKAB2, AZI2, TNIK, UBC, C2CD5, PEBP4, MAP3K2, EIF3J, PDPK1, TRBC1, H3C2, HSP90AB1, GAPVD1, PIK3CA, TBKBP1, DCK, ACVR2B, CACNA1E, UBE2N, ANAPC5, SYK,
PLCG1, LCK, RASA1, ACTB, FER, PDE4A, TAOK1, TANK, CCNH, IGLC6, PRKCG, CHRM5, GAB2, HCK, PLCG2, RASA4B, RPS6KA3, PRKAA1, ATP5F1B, WIPF1, SPEG, NFATC3, ATF2, ADK, RAF1,
AAK1, MNAT1, FGFR3, STK39, ERBB2, SSB, BRAF, SEC16A, CABIN1, MAPK9, RPS6KA1, CAMKK2, ACTN4, DOK1, STK16, CACNA1A, SHC1, GSK3B, PPP1R12A, TRAC, TGFBR1, CHUK, MAP3K4, MELK, CD8A,
ALDOA, GLRX3, B2M, ACVR1, LAT, TNFRSF14, BRD4, ATP5F1C, MARK3, BTK, TNK1, TRBV12-3, KIT, MAPK1, RASGRP2, PIK3C3, CD28, RASGRP1, ULK3, HRNR, ZAP70, NF1, ADCK1, MTOR, LSM14A,
ADAM17, GRIN2B, BRD3, HSF1, CACNB3, EIF2AK1, CHRM3, YWHAG, LIMK2, ERBB4, TEC, ALPK3, PRKD2, PRKDC, CSNK1D, CDK9, PIP4K2C, AFF4, CACNA1B, PKN3, CAMK2G, BAD, MLLT1, MARK4, RASA4,
NQO2, SPHK2, PKMYT1, GAB3, TAOK3, HLA-DQB1, AP2A1, DYRK1A, NR2F6, PIK3CB, SELL, IGKC, PIK3CG, RASGRP3, CACNB2, CLK1, FYN, RELA, MAP4K5, FGFR4, HLA-DRB3, PEBP1, TNK2, BMP2K, YWHAQ,
DOK2, BCAR1, CHRM4, RGS9, CD80, COQ8A, RDX, CD86, PLD2, NEK11, CSK, ARAF, IKBKG, STAT1, ANXA2, BMPR1A, AP2B1, ANAPC7, NEK9, NTRK1, TRADD, PLK4, HLA-DPA1, SHC3, PRKAB1,
PRKCZ, SDC4, CHRM1, RGS9BP, PPP3CB, AURKB, TYK2, NCK2, MEF2A, PLA2G4A, FGFR2, CAMK2A, EZR

Set: PRKCQ
protein kinase C, theta. Protein kinase C (PKC) is a family of serine- and threonine-specific protein kinases that can be activated by calcium and the second messenger diacylglycerol. PKC family members phosphorylate a wide variety of protein targets and are known to be involved in diverse cellular signaling pathways. PKC family members also serve as major receptors for phorbol esters, a class of tumor promoters. Each member of the PKC family has a specific expression profile and is believed to play a distinct role. The protein encoded by this gene is one of the PKC family members. It is a calcium-independent and phospholipid-dependent protein kinase. This kinase is important for T-cell activation. It is required for the activation of the transcription factors NF-kappaB and AP-1, and may link the T cell receptor (TCR) signaling complex to the activation of the transcription factors. [provided by RefSeq, Jul 2008] (NCBI Entrez Gene Database, 5588)
Link: http://www.ncbi.nlm.nih.gov/gene/5588
